Relations of Homo sapiens HIVEP3 in MSigDB transcription factor motif sets, through Pathway Commons

HIVEP3 has its expression controlled by ATF2; BACH2; CDC5L; CEBPA; FOXA1; FOXL1; GATA1; GFI1; HLF; HOXA4; MYOD1; NFIL3; PAX2; POU2F1; POU3F2; REPIN1; RUNX1; SRF; STAT1; TAL1; TCF3; TCF4; TEF; UBP1; ZEB1.